Organism: Homo sapiens
Source: Rat Genome Database disease ontology annotations
Evidence codes: IAGP association of genotype and phenotype

Genes annotated directly (1):
- TYMS (thymidylate synthetase): IAGP from OMIM; IAGP from ClinVar PMID:25741868

Disease: digenic dyskeratosis congenita
A dyskeratosis congenita characterized by combination of mucocutaneous features including abnormal skin pigmentation, nail dystrophy, thin hair, and oral leukoplakia that has material basis in heterozygous mutation in the TYMS gene combined with a specific haplotype in the ENOSF1 gene, both of which reside on chromosome 18p11.
Identifier: DOID:0060984
Synonyms: DKCD; dyskeratosis congenita, digenic; TYMS-RELATED DISORDER
Parent terms: is a dyskeratosis congenita
